Gene list: g1AR(WBbt:0004530)
Species: Caenorhabditis elegans
Database: WormEnrichr library Anatomic Associations WormBase 2018
Set type: genes associated with an anatomical structure

Genes (23):
- B0280.7 (uncharacterized protein)
- F15D4.5 (CCHC-type domain-containing protein)
- inx-11 (Innexin;Innexin-11)
- inx-18 (Innexin)
- inx-7 (Innexin;Innexin-7)
- inx-9 (Innexin)
- lys-8 (LYSozyme)
- nas-12 (Zinc metalloproteinase nas-12)
- nlr-1 (Neurexin like receptor 1)
- phat-1 (ShKT domain-containing protein)
- phat-2 (ShKT domain-containing protein)
- phat-3 (ShKT domain-containing protein)
- phat-4 (ShKT domain-containing protein)
- phat-5 (ShKT domain-containing protein)
- phat-6 (PHAryngeal gland Toxin-related)
- rig-5 (Ig-like domain-containing protein)
- scl-3 (SCP domain-containing protein)
- sptf-3 (Specificity protein transcription factor 3)
- srlf-30 (SXP/RAL-2 family protein Ani s 5-like cation-binding domain-containing protein)
- T05B4.13 (ShKT domain-containing protein)
- unc-7 (Innexin;Innexin unc-7)
- wrt-3 (Warthog protein 3)
- Y76B12C.3 (Selenoprotein F;Selenoprotein F/M domain-containing protein)
